# adenocarcinoma

Organism: Xenopus laevis
Source: Alliance of Genome Resources disease annotations
Further genes annotated only to more specific terms: 1238
Evidence codes: IEA electronic annotation

A carcinoma that has material basis in abnormally proliferating cells, derives from epithelial cells, which originate in glandular tissue.

Associated genes (14):
- alb.L (albumin L homeolog): marker via orthology, IEA based on ALB (Hsa)
- alb.S (albumin S homeolog): marker via orthology, IEA based on ALB (Hsa)
- apc.L (adenomatous polyposis coli L homeolog): implicated via orthology, IEA based on APC (Hsa)
- apc.S (adenomatous polyposis coli S homeolog): implicated via orthology, IEA based on APC (Hsa)
- gstm1.S (glutathione S-transferase mu 1 S homeolog): marker via orthology, IEA based on GSTM1 (Hsa)
- hmox1.L (heme oxygenase 1 L homeolog): implicated via orthology, IEA based on HMOX1 (Hsa)
- hmox1.S (heme oxygenase 1 S homeolog): implicated via orthology, IEA based on HMOX1 (Hsa)
- men1.L (menin 1 L homeolog): implicated via orthology, IEA based on MEN1 (Hsa)
- mgmt.L (O-6-methylguanine-DNA methyltransferase L homeolog): implicated via orthology, IEA based on MGMT (Hsa)
- mgmt.S (O-6-methylguanine-DNA methyltransferase S homeolog): implicated via orthology, IEA based on MGMT (Hsa)
- nap1l1.L (nucleosome assembly protein 1 like 1 L homeolog): marker via orthology, IEA based on NAP1L1 (Hsa)
- nap1l1.S (nucleosome assembly protein 1 like 1 S homeolog): marker via orthology, IEA based on NAP1L1 (Hsa)
- strap.L (serine/threonine kinase receptor associated protein L homeolog): implicated via orthology, IEA based on STRAP (Hsa)
- strap.S (serine/threonine kinase receptor associated protein S homeolog): implicated via orthology, IEA based on STRAP (Hsa)

Identifier: DOID:299
Synonyms: adenocarcinomas; basal cell adenocarcinoma; basal cell adenocarcinomas; oxyphilic adenocarcinoma; oxyphilic adenocarcinomas
Parent terms: is a carcinoma
Child terms with annotated genes: colorectal adenocarcinoma (168); large intestine adenocarcinoma (88); breast lobular carcinoma (16); thyroid gland adenocarcinoma (47); pancreatic endocrine carcinoma (14); prostate adenocarcinoma (57); endometrial adenocarcinoma (28); acinar cell carcinoma (4); mucinous adenocarcinoma (10); cystadenocarcinoma (11); papillary adenocarcinoma (50); cutaneous Paget's disease (2); breast adenocarcinoma (16); signet ring cell adenocarcinoma (4); gallbladder adenocarcinoma (8); choriocarcinoma (13); cervical adenocarcinoma (4); ovary adenocarcinoma (6); gastric adenocarcinoma (72); lung adenocarcinoma (221); adrenocortical carcinoma (2); pancreatic adenocarcinoma (73); renal cell carcinoma (309); clear cell adenocarcinoma (3); adenosquamous carcinoma (9); bile duct adenocarcinoma (153); small intestine adenocarcinoma (3); esophagus adenocarcinoma (48); tubular adenocarcinoma (6); nasal cavity adenocarcinoma (1); adenocarcinoma in situ (1); hepatocellular carcinoma (549); Ductal Carcinoma (293)
